Regulated proteolysis of p75NTR
Homo sapiens, Harmonizome dataset Reactome Pathways 2024

Link: https://reactome.org/PathwayBrowser/#/R-HSA-193692
Set type: pathway
Association: protein-pathway associations from curated pathways
Measurement: association by literature curation

Genes (11):
- RELA (RELA proto-oncogene, NF-kB subunit)
- NCSTN (nicastrin)
- PSEN1 (presenilin 1)
- NFKB1 (nuclear factor kappa B subunit 1)
- NGFR (nerve growth factor receptor)
- PSENEN (presenilin enhancer, gamma-secretase subunit)
- PSEN2 (presenilin 2)
- APH1B (aph-1B gamma-secretase subunit)
- APH1A (aph-1A gamma-secretase subunit)
- ADAM17 (ADAM metallopeptidase domain 17)
- TRAF6 (TNF receptor associated factor 6)
